GO term: lymphocyte migration
Species: Canis lupus familiaris
Database: Gene Ontology annotations
Description: The movement of a lymphocyte within or between different tissues and organs of the body.
Identifier: GO:0072676
Parent terms: is a mononuclear cell migration
Child terms with annotated genes: lymphocyte chemotaxis (17); T cell migration (19); lymphocyte migration into lymphoid organs (5)
Aspect: biological process
Evidence codes: IBA biological aspect of ancestor; IEA electronic annotation

Genes annotated directly (2):
- GATA3 (GATA binding protein 3): involved in, IEA
- TBX21 (T-box transcription factor 21): involved in, IBA; IEA

Further genes annotated to more specific terms (30):
A0A8I3S9C7, CADM1, CCL26, CCL3, CCR2, CCR6, CD99, CKLF, CRTAM, CXCL10, CXCL11, CXCL13, CXCL16, CXCL17, FUT4, GAS6, GNAI1, GPR15LG, GPR183, GPR25, HSD3B7, ITGAL, LOC111093726, LOC119868795, MSMP,
PLEC, S1PR1, SLC12A2, WNK1, XG
